GO term: type III interferon-mediated signaling pathway
Species: Gallus gallus
Database: Gene Ontology annotations
Description: The series of molecular signals initiated by type III interferon binding to its receptor on the surface of a target cell, and ending with the regulation of a downstream cellular process, e.g. transcription. Interferon lambda is the only member of the type III interferon found so far.
Identifier: GO:0038196
Synonyms: type III interferon signaling pathway; type III interferon-activated signaling pathway
Parent terms: is a interferon-mediated signaling pathway; part of cellular response to type III interferon
Aspect: biological process
Evidence codes: IEA electronic annotation

Genes annotated directly (1):
- INFG (interferon gamma): involved in, IEA
